Kinase: PRKCE (protein kinase C epsilon)
Species: Homo sapiens
Database: KEA3, PIPs library
Content: binding partners predicted by PIPs

Interacting proteins (210):
ABL1 ACP1 ACTG1 ACTN1 ACTN4 ADAM15 AKAP8L AKT1 AKT3 ANKK1 ANXA11 ARNT ATP2A2 BCAR1 BRAF CAMK1 CAMK1D CASP3 CASP8 CAV1 CBL CBLB CCNB1 CCNB2 CCNT2
CD247 CD2AP CD36 CD4 CD44 CD5 CD79A CD79B CDC7 CDHR5 CDK1 CDK2 CDK3 CDK5 CNN1 CNN3 CNTN1 CREB1 CRK CSF1R CSF2RB CSK CTLA4 CTNNB1 CTNND2
CTPS1 CYTH1 DAB1 DBN1 DOK1 DOK4 DOK5 DUSP1 DUSP10 DUSP16 DUSP2 DUSP4 DUSP6 ENO2 EPHA4 EPHA8 EPHB3 EPS15 ERCC3 ESX1 EVL EXOC2 EZR FASLG FLT1
FLT4 FSHB FYN GABRB1 GNA12 GRAP GRB10 GRIN2A GRIN2B GRIN2D GSK3A HNRNPK HSF1 HSP90AA1 IL2RB ILK INSR IQGAP2 IRS1 ITGB3 ITGB4 ITK JAK2 JUN JUP
KDR KHDRBS1 KIT KLK3 LCP2 LMNA MAG MAP2K1 MAP2K2 MAPK3 MKNK1 MOS MS4A1 MTHFD1 MTOR MYH9 NCAM1 NEDD9 NEK8 NFATC2 NFKBIA NHERF2 NMT1 NR4A2 NRAS
OXSR1 PABPC1 PALS2 PDGFRB PDLIM5 PDPK1 PIK3R2 PKN1 PKN2 PLAUR PLD2 POLR2A PPP1R12C PPP1R14A PRKACA PRKCA PRKCB PRKCG PRKCI PRKCQ PRKCZ PRKDC PSMC1 PTK2B PTPN11
PTPRC PTPRE PTPRF RAC1 RAF1 RAVER1 REM1 RHOB RHOC RND3 RPS6KA1 RPS6KA2 RPS6KA3 RPS6KB1 RPS6KB2 SGK1 SGK2 SGK3 SH2B3 SH2D1A SH3BP2 SH3BP5 SH3KBP1 SHC1 SIPA1L2
SKAP2 SLAMF1 SMAD2 SNCA SNW1 SNX15 SNX2 SOCS1 SORBS3 SOS1 SRC STAT1 STAT5A STAT5B SYK TAGLN TEC TEK THY1 TOM1L1 TRIM39 TRPV4 TUBA1B TUBA3D TUBA4A
TXK TYK2 VAV1 WAS WDHD1 WEE1 YWHAB YWHAH YWHAQ ZAP70
